Transcription factor: ZNF48 (zinc finger protein 48)
Species: Homo sapiens
Database: ChEA3 tissue library, urinary
Content: genes co-expressed with the factor in samples of this tissue

Co-expressed genes (300):
CBX2, KIF22, ZNF689, SPINDOC, MCM7, RBM10, TRIM28, PAGR1, CERS1, TEDC2, GRK6, DHX30, PELP1, REEP2, CTB-50L17.10, EMILIN3, EIF4A3, MCM2, TMEM121, CENPV, PDXP, FZD9, SNRPB, SNRPA, SENP3,
MKS1, POLD1, DVL2, PRMT1, ZCCHC3, BCL2L12, FBL, XRCC3, MAZ, ABT1, CDC25A, UBE2S, U2AF2, RBM4, CHAF1A, H2AX, PHF13, CDT1, SMARCB1, SSRP1, USP22, ZNF768, SPSB4, VPS72, TUBB2B,
NAT14, E2F1, NT5DC2, ZBTB12, EIF3G, RNF40, GTF3C5, MAD2L2, ZNF74, JPH3, ELP5, RNASEH2A, STIP1, NOC2L, KHSRP, CSNK1E, NME4, MPP2, HNRNPL, B3GALT6, LRRC47, MCM3, ZNF511, HDHD5, RFC2,
MCM5, LLGL1, UBE2J2, UNG, RBM15B, AAAS, FEN1, MARCKSL1, SRRT, DPF1, DAXX, TIGD3, CPSF4, UBE2O, RIMS4, CIB2, HES6, ART5, USP11, SNAP47, DNAAF5, ERH, TCOF1, RCC2, SMARCD1,
CDCA5, CD2BP2, RPS15, FAM171A2, PKMYT1, PPP4C, NT5C3B, THOP1, GEMIN4, ALKBH1, CDK4, IGF2BP1, NKX2-5, SAMD1, ANKRD13B, KIF7, BYSL, USP39, PRMT5, PITX3, CFAP119, SOX8, PIH1D1, LMNB1, TCF3,
ADAM11, TIMELESS, MED24, RAC3, XRCC6, CSK, MEN1, ILF2, ENTR1, SLAIN1, TMEFF1, HTR6, BRSK2, CDC34, FANCG, FARSA, PHF21B, MACROH2A2, H1-10, DCAF15, FBXL19, ABCF1, STRN4, HNRNPA0, EMD,
HROB, MCRS1, HIC2, LSM4, EIF3B, GBX1, KPTN, KLHDC3, HES4, RPS2, RANBP1, RADIL, BOD1, DPYSL5, ILF3, EDC3, PFAS, C8orf33, RPL18, PDCD2L, POP7, IGDCC3, PRR14, HIRA, DHFR,
CCT7, DNAJC8, SIX1, GNL1, CDC45, TAF5, ALYREF, COPS3, SNRPD2, NPAS1, CHST10, MCM6, SAC3D1, LYAR, KATNB1, FAM53C, UHRF1, SAAL1, MAP2K2, PKN3, FXR2, YDJC, DIRAS1, KHDRBS1, ORC1,
PRR7, HNRNPAB, RBM22, DLX4, ARRB2, EPHA8, APBA2, CTXN1, DEAF1, CDC23, HOXB9, C17orf58, ASF1B, PPP5C, SAE1, SNCB, PARP1, FSD1, CDC25C, RRP7A, FRAT2, BAP1, ZNF282, SGTA, RACK1,
PIAS4, PPP2R5D, PSMB1, BRSK1, PPIH, AURKB, NUP93, MYBL2, NLE1, TELO2, WDR18, RHBDD3, CDX2, RAD54L, TROAP, BIRC5, NONO, TMEM201, CHD1L, KDM1A, DHX16, MSH6, TGIF2, TSEN54, SRSF2,
SULT4A1, CDK5R1, ADAT3, SNRPC, RPS3, PSMD3, RPL27, CCHCR1, HIRIP3, CASKIN1, TTLL12, PCNA, ATAD3A, CA5BP1, ADISSP, LAGE3, PUSL1, THAP11, TIMM44, CDC37, ELK1, NOP2, MCM4, GTPBP3, SUPT16H,
ERAL1, TRAP1, AHSA1, SP9, DRG1, PLK1, MLST8, CCAR2, DDX54, RFC5, SETD1A, TOMM40, CDCA4, PRRT4, TACC3, UBL7, NOC4L, WNT10B, GNAZ, RPA2, RBM14, IMPDH2, MRM3, FKBPL, ATF4
